TECADENOSON
Homo sapiens, Probes & Drugs

Targets (6):
- ADORA3 (adenosine A3 receptor): cellular pActivity 4.59
- ADORA2A (adenosine A2a receptor): cellular pActivity 5.41
- ADORA2B (adenosine A2b receptor): cellular pActivity 6.64
- SLC29A1 (solute carrier family 29 member 1 (Augustine blood group)): biochemical pActivity 4.94
- ADORA1 (adenosine A1 receptor): agonist; biochemical pActivity 7.39; cellular pActivity 8.3; drug target
- SLC28A1 (solute carrier family 28 member 1): biochemical pActivity 4.41
